Organism: Mus musculus
Source: Enrichr library KEGG 2019 Mouse
Set type: genes taking part in a curated pathway
Resource: https://www.kegg.jp/

Genes (102):
- Adcy1 (adenylate cyclase 1)
- Adcy2 (adenylate cyclase 2)
- Adcy3 (adenylate cyclase 3)
- Adcy4 (adenylate cyclase 4)
- Adcy5 (adenylate cyclase 5)
- Adcy6 (adenylate cyclase 6)
- Adcy7 (adenylate cyclase 7)
- Adcy8 (adenylate cyclase 8)
- Adcy9 (adenylate cyclase 9)
- Adipoq (adiponectin, C1Q and collagen domain containing)
- Adipor1 (adiponectin receptor 1)
- Adipor2 (adiponectin receptor 2)
- Akt1 (Akt serine/threonine kinase 1)
- Akt1s1 (AKT1 substrate 1)
- Akt2 (Akt serine/threonine kinase 2)
- Akt3 (Akt serine/threonine kinase 3)
- Appl1 (adaptor protein, phosphotyrosine interaction, PH domain and leucine zipper containing 1)
- Atf2 (activating transcription factor 2)
- Atf4 (activating transcription factor 4)
- Atf6b (activating transcription factor 6 beta)
- Atg101 (autophagy related 101)
- Atg13 (autophagy related 13)
- Atg5 (autophagy related 5)
- Bax (BCL2-associated X protein)
- Camk4 (calcium/calmodulin-dependent protein kinase IV)
- Camkk2 (calcium/calmodulin-dependent protein kinase kinase 2, beta)
- Cat (catalase)
- Clpb (ClpB caseinolytic peptidase B)
- Creb1 (cAMP responsive element binding protein 1)
- Creb3 (cAMP responsive element binding protein 3)
- Creb3l1 (cAMP responsive element binding protein 3-like 1)
- Creb3l2 (cAMP responsive element binding protein 3-like 2)
- Creb3l3 (cAMP responsive element binding protein 3-like 3)
- Creb3l4 (cAMP responsive element binding protein 3-like 4)
- Creb5 (cAMP responsive element binding protein 5)
- Cryab (crystallin, alpha B)
- Ehmt1 (euchromatic histone methyltransferase 1)
- Ehmt2 (euchromatic histone lysine N-methyltransferase 2)
- Eif4e (eukaryotic translation initiation factor 4E)
- Eif4e1b (eukaryotic translation initiation factor 4E family member 1B)
- Eif4e2 (eukaryotic translation initiation factor 4E member 2)
- Eif4ebp1 (eukaryotic translation initiation factor 4E binding protein 1)
- Eif4ebp2 (eukaryotic translation initiation factor 4E binding protein 2)
- Foxa2 (forkhead box A2)
- Foxo1 (forkhead box O1)
- Foxo3 (forkhead box O3)
- Hdac1 (histone deacetylase 1)
- Hdac2 (histone deacetylase 2)
- Hras (Hras proto-oncogene, GTPase)
- Hspa1a (heat shock protein family A (Hsp70) member 1A)
- Hspa1b (heat shock protein family A (Hsp70) member 1B)
- Hspa1l (heat shock protein 1-like)
- Hspa2 (heat shock protein family A (Hsp70) member 2)
- Hspa8 (heat shock protein family A (Hsp70) member 8)
- Igf1 (insulin-like growth factor 1)
- Igf1r (insulin-like growth factor I receptor)
- Ins1 (insulin I)
- Ins2 (insulin II)
- Insr (insulin receptor)
- Irs1 (insulin receptor substrate 1)
- Irs2 (insulin receptor substrate 2)
- Irs3 (insulin receptor substrate 3)
- Irs4 (insulin receptor substrate 4)
- Kl (klotho)
- Kras (Kras proto-oncogene, GTPase)
- Mtor (mechanistic target of rapamycin kinase)
- Nfkb1 (nuclear factor of kappa light polypeptide gene enhancer in B cells 1, p105)
- Nras (Nras proto-oncogene, GTPase)
- Pik3ca (phosphatidylinositol-4,5-bisphosphate 3-kinase catalytic subunit alpha)
- Pik3cb (phosphatidylinositol-4,5-bisphosphate 3-kinase catalytic subunit beta)
- Pik3cd (phosphatidylinositol-4,5-bisphosphate 3-kinase catalytic subunit delta)
- Pik3r1 (phosphoinositide-3-kinase regulatory subunit 1)
- Pik3r2 (phosphoinositide-3-kinase regulatory subunit 2)
- Pik3r3 (phosphoinositide-3-kinase regulatory subunit 3)
- Pparg (peroxisome proliferator activated receptor gamma)
- Ppargc1a (peroxisome proliferative activated receptor, gamma, coactivator 1 alpha)
- Prkaa1 (protein kinase, AMP-activated, alpha 1 catalytic subunit)
- Prkaa2 (protein kinase, AMP-activated, alpha 2 catalytic subunit)
- Prkab1 (protein kinase, AMP-activated, beta 1 non-catalytic subunit)
- Prkab2 (protein kinase, AMP-activated, beta 2 non-catalytic subunit)
- Prkaca (protein kinase, cAMP dependent, catalytic, alpha)
- Prkacb (protein kinase, cAMP dependent, catalytic, beta)
- Prkag1 (protein kinase, AMP-activated, gamma 1 non-catalytic subunit)
- Prkag2 (protein kinase, AMP-activated, gamma 2 non-catalytic subunit)
- Prkag3 (protein kinase, AMP-activated, gamma 3 non-catalytic subunit)
- Rb1cc1 (RB1-inducible coiled-coil 1)
- Rela (Rela proto-oncogene, NFKB subunit)
- Rheb (Ras homolog enriched in brain)
- Rps6kb1 (ribosomal protein S6 kinase B1)
- Rps6kb2 (ribosomal protein S6 kinase B2)
- Rptor (regulatory associated protein of MTOR, complex 1)
- Sesn1 (sestrin 1)
- Sesn2 (sestrin 2)
- Sesn3 (sestrin 3)
- Sirt1 (sirtuin 1)
- Sod1 (superoxide dismutase 1, soluble)
- Sod2 (superoxide dismutase 2, mitochondrial)
- Stk11 (serine/threonine kinase 11)
- Trp53 (transformation related protein 53)
- Tsc1 (TSC complex subunit 1)
- Tsc2 (TSC complex subunit 2)
- Ulk1 (unc-51 like kinase 1)

Gene set: Longevity regulating pathway
